Phenotype: cervical vertebral transformation
Species: Mus musculus
Database: Mouse Genome Informatics, Mammalian Phenotype annotations of single-gene genotypes
Description: homeotic transformation of any cervical vertebrae to adopt the fate of another vertebrae
Identifier: MP:0004615
Synonyms: cervical transitional vertebrae
Parent terms: is a vertebral transformation; is a abnormal cervical vertebrae morphology

Genes whose perturbation gives this phenotype (47):
- Bmi1 (Bmi1 proto-oncogene, polycomb ring finger): Bmi1<tm1Brn>/Bmi1<tm1Brn> PMID:7926765; Bmi1<tm1Brn>/Bmi1<tm1Brn> PMID:18366140; Bmi1<tm1Brn>/Bmi1<+> PMID:18366140
- Btg2 (BTG anti-proliferation factor 2): Btg2<tm1Spo>/Btg2<tm1Spo> PMID:15542835
- Cdx1 (caudal type homeobox 1): Cdx1<tm1Lhn>/Cdx1<+> PMID:14660544; Cdx1<tm1Lhn>/Cdx1<tm1Lhn> PMID:14660544; Cdx1<tm1Pgr>/Cdx1<+> PMID:14660544; 6 more
- Cdx2 (caudal type homeobox 2): Cdx2<tm1Fbe>/Cdx2<+> PMID:9052785
- Cyp26a1 (cytochrome P450, family 26, subfamily a, polypeptide 1): Cyp26a1<tm1.1Ptk>/Cyp26a1<tm1.1Ptk> PMID:11157778
- E2f6 (E2F transcription factor 6): E2f6<tm1Lees>/E2f6<tm1Lees> PMID:18366140
- Fgfr1 (fibroblast growth factor receptor 1): Fgfr1<tm2Jrt>/Fgfr1<tm2Jrt> PMID:9694798; Fgfr1<tm1Jrt>/Fgfr1<tm2Jrt> PMID:9694798; Fgfr1<tm4Jrt>/Fgfr1<tm4Jrt> PMID:9694798; 4 more
- Gdf11 (growth differentiation factor 11): Gdf11<tm1Sjl>/Gdf11<tm1Sjl> PMID:10391213
- Gsc (goosecoid homeobox): Gsc<tm1Pgr>/Gsc<tm1Pgr> PMID:9533949
- Gt(ROSA)26Sor (gene trap ROSA 26, Philippe Soriano): Gt(ROSA)26Sor<tm1.1(Phc2*,EGFP)Hko>/Gt(ROSA)26Sor<+> PMID:24091011
- Hoxa4 (homeobox A4): Hoxa4<tm1Bhr>/Hoxa4<tm1Bhr> PMID:7809093
- Hoxa5 (homeobox A5): Hoxa5<tm1Rob>/Hoxa5<tm1Rob> PMID:7901120
- Hoxb (homeobox B cluster): Hoxb<tm1Brd>/Hoxb<tm1Brd> PMID:10885747
- Hoxb2 (homeobox B2): Hoxb2<tm1Mrc>/Hoxb2<tm1Mrc> PMID:9012503; Hoxb2<tm1Mrc>/Hoxb2<+> PMID:9012503
- Hoxb4 (homeobox B4): Hoxb4<tm1Bay>/Hoxb4<tm1Bay> PMID:8097432; Hoxb4<tm2Bay>/Hoxb4<tm2Bay> PMID:8097432
- Hoxb5 (homeobox B5): Hoxb5<tm1Mrc>/Hoxb5<tm1Mrc> PMID:7828847
- Hoxb6 (homeobox B6): Hoxb6<tm1Mrc>/Hoxb6<tm1Mrc> PMID:7828847
- Hoxb8 (homeobox B8): Hoxb8<tm1.1Jdes>/Hoxb8<tm1.1Jdes> PMID:11311170
- Hoxc8 (homeobox C8): Hoxc8<tm2Jepl>/Hoxc8<tm2Jepl> PMID:19621436; Hoxc8<tm2Jepl>/Hoxc8<+> PMID:19621436; Hoxc8<tm4(Hoxc9)Jepl>/Hoxc8<tm4(Hoxc9)Jepl> PMID:19621436; 1 more
- Hoxd4 (homeobox D4): Hoxd4<tm1Bhr>/Hoxd4<tm1Bhr> PMID:7750651; Hoxd4<tm1Bhr>/Hoxd4<+> PMID:7750651
- Kmt2a (lysine (K)-specific methyltransferase 2A): Kmt2a<tm1Sjk>/Kmt2a<+> PMID:7477409; Kmt2a<tm1Djab>/Kmt2a<tm1Djab> PMID:16618927
- Mllt3 (myeloid/lymphoid or mixed-lineage leukemia; translocated to, 3): Mllt3<tm1.1Thr>/Mllt3<tm1.1Thr> PMID:12242306
- Mtf2 (metal response element binding transcription factor 2): Mtf2<Gt(U3Betageo)1Ruiz>/Mtf2<Gt(U3Betageo)1Ruiz> PMID:21059868; Mtf2<tm1.1Hko>/Mtf2<tm1.1Hko> PMID:21059868
- Pcgf2 (polycomb group ring finger 2): Pcgf2<tm1Hko>/Pcgf2<tm1Hko> PMID:8625838; Pcgf2<tm1Hko>/Pcgf2<+> PMID:15741318
- Pcgf6 (polycomb group ring finger 6): Pcgf6<tm1.2Hko>/Pcgf6<tm1.2Hko> PMID:28304275
- Pds5a (PDS5 cohesin associated factor A): Pds5a<Gt(RRM243)Byg>/Pds5a<Gt(RRM243)Byg> PMID:19412548
- Pgap1 (post-GPI attachment to proteins 1): Pgap1<oto>/Pgap1<oto> PMID:10529425; Pgap1<oto>/Pgap1<+> PMID:10529425
- Phc1 (polyhomeotic 1): Phc1<tm1Os>/Phc1<tm1Os> PMID:9367423
- Phc2 (polyhomeotic 2): Phc2<tm1Hko>/Phc2<tm1Hko> PMID:16024804; Phc2<tm1Hko>/Phc2<tm1Hko> PMID:24091011; Phc2<tm2.1Hko>/Phc2<tm2.1Hko> PMID:24091011; 4 more
- Psip1 (PC4 and SFRS1 interacting protein 1): Psip1<Gt(betageo)1Hgs>/Psip1<Gt(betageo)1Hgs> PMID:16980622
- Rara (retinoic acid receptor, alpha): Rara<tm1Ipc>/Rara<tm1Ipc> PMID:7607067; Rara<tm1Ipc>/Rara<tm1Ipc> PMID:9240560
- Rarb (retinoic acid receptor, beta): Rarb<tm1Mma>/Rarb<tm1Mma> PMID:9240560
- Rarg (retinoic acid receptor, gamma): Rarg<tm1Ipc>/Rarg<tm1Ipc> PMID:7607067; Rarg<tm1Ipc>/Rarg<tm1Ipc> PMID:9240560; Rarg<tm1Ipc>/Rarg<+> PMID:14660544; 1 more
- Rgsc498: Rgsc498/Rgsc498<+>
- Rgsc576: Rgsc576/Rgsc576<+>
- Rgsc776: Rgsc776/Rgsc776<+>
- Rgsc906: Rgsc906/Rgsc906<+>
- Rgsc955: Rgsc955/Rgsc955<+>
- Rgsc987: Rgsc987/Rgsc987<+>
- Rnf2 (ring finger protein 2): Rnf2<tm1Hko>/Rnf2<tm1Hko> PMID:12183370
- Rps7 (ribosomal protein S7): Rps7<Zma>/Rps7<+> PMID:23382688
- Scmh1 (Scm polycomb group homolog 1): Scmh1<tm1Hko>/Scmh1<tm1Hko> PMID:17215307
- Sf3b1 (splicing factor 3b, subunit 1): Sf3b1<tm1Hko>/Sf3b1<+> PMID:15741318
- Sf3b4 (splicing factor 3b, subunit 4): Sf3b4<em1Mce>/Sf3b4<+> PMID:31900962
- Suz12 (SUZ12 polycomb repressive complex 2 subunit): Suz12<tm1Hko>/Suz12<+> PMID:21059868
- Tasp1 (taspase, threonine aspartase 1): Tasp1<tm1.1Jjdh>/Tasp1<tm1.1Jjdh> PMID:16951254
- Wnt3a (WNT family member 3A): Wnt3a<tm1Amc>/Wnt3a<tm1Amc> PMID:11335109; Wnt3a<vt>/Wnt3a<vt> PMID:11335109
